# Tv3 neuroblast

Organism: Drosophila melanogaster
Source: FlyBase phenotype annotations (phenotypic class, or the anatomical structure affected)

Neuroblast 3 of the ventral tritocerebrum. It displays serial homology to NB503 (Urbach et al., 2016). It delaminates in embryonic stage 11 (Urbach et al., 2016).

Genes whose perturbation gives this phenotype (1):
- vnd (ventral nervous system defective): vnd<6> (embryonic stage 11) PMID:17038517

Identifier: FBbt:00005980
Parent terms: is a ventral tritocerebral neuroblast
